Inh L5-6 LAMP5 CRABP1, allen brain
Homo sapiens, Human Reference Atlas ASCT+B tables

Located in: Primary motor cortex
Organ: allen brain
References: Bakken, Trygve E et al. 2021. “Comparative Cellular Analysis of Motor Cortex in Human, Marmoset and Mouse.” Nature 598 (7879): 111–19. https://doi.org/10.1038/s41586-021-03465-8.; https://doi.org/10.1038/s41586-021-03465-8

Gene markers (2):
- LOC105379168 (uncharacterized LOC105379168)
- PDGFD (platelet derived growth factor D)
